# TRIM25 (tripartite motif containing 25)

Organism: Homo sapiens
Source: TransmiR v3, ChIP-seq

Level 1: binding at a predicted promoter (296):
hsa-mir-634, hsa-mir-6880, hsa-mir-12130, hsa-mir-10a, hsa-mir-7976, hsa-mir-604, hsa-mir-106b, hsa-mir-212, hsa-mir-10392, hsa-mir-663a, hsa-mir-1256, hsa-mir-548ak, hsa-mir-6511b-1, hsa-mir-3688-2, hsa-mir-12133, hsa-mir-124-2, hsa-mir-640, hsa-mir-1184-1, hsa-mir-455, hsa-mir-766, hsa-mir-4796, hsa-mir-16-2, hsa-mir-6529, hsa-mir-1179, hsa-mir-5680,
hsa-mir-548aq, hsa-mir-4681, hsa-mir-4797, hsa-mir-25, hsa-mir-4322, hsa-mir-3117, hsa-mir-1200, hsa-mir-4477a, hsa-mir-548f-3, hsa-mir-4674, hsa-mir-4669, hsa-mir-3665, hsa-mir-3170, hsa-mir-15b, hsa-mir-4655, hsa-mir-1243, hsa-mir-5707, hsa-mir-1469, hsa-mir-12125, hsa-mir-181c, hsa-mir-4523, hsa-mir-12114, hsa-mir-24-2, hsa-mir-550a-1, hsa-mir-2681,
hsa-mir-451a, hsa-mir-6719, hsa-mir-921, hsa-mir-940, hsa-mir-6724-3, hsa-mir-6089-1, hsa-mir-661, hsa-mir-5693, hsa-mir-3180-3, hsa-mir-6786, hsa-mir-3180-5, hsa-mir-718, hsa-mir-1233-1, hsa-mir-1244-2, hsa-mir-648, hsa-mir-342, hsa-mir-3622a, hsa-mir-8089, hsa-mir-4734, hsa-mir-1207, hsa-mir-135b, hsa-mir-564, hsa-mir-5009, hsa-mir-7846, hsa-mir-12115,
hsa-mir-504, hsa-mir-4705, hsa-mir-8072, hsa-mir-563, hsa-mir-1281, hsa-mir-1284, hsa-mir-4720, hsa-mir-4434, hsa-mir-10399, hsa-mir-10396a, hsa-mir-6870, hsa-mir-582, hsa-mir-301b, hsa-mir-548v, hsa-mir-1843, hsa-mir-7112, hsa-mir-6889, hsa-mir-3139, hsa-mir-34a, hsa-mir-4732, hsa-mir-19a, hsa-mir-6841, hsa-mir-6829, hsa-mir-3661, hsa-mir-7703,
hsa-mir-93, hsa-mir-17, hsa-mir-1302-3, hsa-mir-6731, hsa-mir-6083, hsa-mir-636, hsa-mir-6132, hsa-mir-10523, hsa-mir-6803, hsa-mir-4745, hsa-mir-92b, hsa-mir-3919, hsa-mir-9718, hsa-mir-4660, hsa-mir-4731, hsa-mir-6879, hsa-mir-7706, hsa-mir-3166, hsa-mir-9851, hsa-mir-4292, hsa-mir-5787, hsa-mir-12122, hsa-mir-3714, hsa-mir-606, hsa-mir-4653,
hsa-mir-3650, hsa-mir-1184-2, hsa-mir-3134, hsa-mir-6802, hsa-mir-6804, hsa-mir-4442, hsa-mir-6724-1, hsa-mir-4458, hsa-mir-4688, hsa-mir-6780b, hsa-mir-7845, hsa-mir-10396b, hsa-mir-3939, hsa-mir-3678, hsa-mir-4641, hsa-let-7i, hsa-mir-7-2, hsa-mir-4649, hsa-mir-4678, hsa-mir-659, hsa-mir-4768, hsa-mir-1205, hsa-mir-3675, hsa-mir-3671, hsa-mir-1199,
hsa-mir-3648-1, hsa-mir-6759, hsa-mir-4325, hsa-let-7a-3, hsa-mir-138-1, hsa-mir-1289-1, hsa-mir-7155, hsa-mir-4505, hsa-mir-1976, hsa-mir-5692c-2, hsa-mir-4692, hsa-mir-5092, hsa-mir-10398, hsa-mir-30c-1, hsa-mir-4300, hsa-mir-3927, hsa-mir-4726, hsa-mir-613, hsa-mir-5582, hsa-let-7b, hsa-mir-8078, hsa-mir-12132, hsa-mir-137, hsa-mir-4804, hsa-mir-128-2,
hsa-mir-320b-1, hsa-mir-4474, hsa-mir-1244-1, hsa-mir-1225, hsa-mir-944, hsa-mir-3153, hsa-mir-2355, hsa-mir-6770-2, hsa-mir-20a, hsa-mir-3975, hsa-mir-3648-2, hsa-mir-5002, hsa-mir-2682, hsa-mir-1288, hsa-mir-6805, hsa-mir-1305, hsa-mir-3684, hsa-mir-4794, hsa-mir-9-1, hsa-mir-5708, hsa-mir-219a-1, hsa-mir-10395, hsa-mir-3200, hsa-mir-4298, hsa-mir-5094,
hsa-mir-9903, hsa-mir-10401, hsa-mir-378i, hsa-mir-1286, hsa-mir-27a, hsa-mir-6724-2, hsa-mir-1914, hsa-mir-4466, hsa-mir-3940, hsa-mir-6129, hsa-mir-617, hsa-mir-3180-2, hsa-mir-4690, hsa-mir-204, hsa-mir-12116, hsa-mir-12119, hsa-mir-1234, hsa-mir-607, hsa-mir-101-1, hsa-mir-3677, hsa-mir-938, hsa-mir-6842, hsa-mir-4746, hsa-mir-5682, hsa-mir-181d,
hsa-mir-383, hsa-mir-4785, hsa-mir-8082, hsa-mir-19b-1, hsa-mir-1302-2, hsa-mir-1289-2, hsa-mir-18a, hsa-mir-3920, hsa-mir-568, hsa-mir-6813, hsa-mir-1231, hsa-mir-12129, hsa-mir-647, hsa-mir-10522, hsa-mir-4453, hsa-mir-618, hsa-mir-6724-4, hsa-mir-4763, hsa-mir-6131, hsa-mir-1184-3, hsa-mir-12127, hsa-mir-3921, hsa-mir-92a-1, hsa-mir-5584, hsa-mir-1538,
hsa-mir-8057, hsa-mir-760, hsa-mir-23a, hsa-mir-3180-4, hsa-mir-4497, hsa-mir-3180-1, hsa-mir-4762, hsa-mir-1206, hsa-mir-6825, hsa-mir-6859-2, hsa-mir-1302-10, hsa-mir-12136, hsa-mir-4684, hsa-mir-132, hsa-mir-130b, hsa-mir-10400, hsa-mir-1303, hsa-mir-4665, hsa-mir-7-1, hsa-mir-6755, hsa-mir-124-1, hsa-mir-3943, hsa-mir-612, hsa-mir-144, hsa-mir-4753,
hsa-mir-4677, hsa-mir-4639, hsa-mir-505, hsa-mir-4446, hsa-mir-7847, hsa-mir-548t, hsa-mir-8065, hsa-mir-4473, hsa-mir-644a, hsa-mir-4486, hsa-mir-6090, hsa-mir-6860, hsa-mir-3614, hsa-mir-4515, hsa-mir-1183, hsa-mir-548am, hsa-mir-6511a-2, hsa-mir-30e, hsa-mir-10397, hsa-mir-4637, hsa-mir-3908

Level 2: binding at a promoter supported by high-throughput data (397):
hsa-mir-4499, hsa-mir-2277, hsa-mir-1285-1, hsa-mir-345, hsa-mir-32, hsa-mir-4633, hsa-mir-6778, hsa-mir-1290, hsa-mir-8066, hsa-mir-635, hsa-mir-6859-1, hsa-mir-4467, hsa-mir-6828, hsa-mir-3133, hsa-mir-3173, hsa-mir-3125, hsa-mir-605, hsa-mir-3151, hsa-mir-218-2, hsa-mir-6882, hsa-mir-6869, hsa-mir-224, hsa-mir-4676, hsa-mir-6819, hsa-mir-569,
hsa-mir-450b, hsa-mir-1278, hsa-mir-597, hsa-mir-6741, hsa-mir-6871, hsa-mir-3680-2, hsa-mir-548k, hsa-mir-6876, hsa-mir-1825, hsa-mir-658, hsa-mir-653, hsa-mir-1255b-2, hsa-mir-4485, hsa-mir-29c, hsa-mir-2909, hsa-mir-6776, hsa-mir-584, hsa-mir-6734, hsa-mir-5586, hsa-mir-532, hsa-mir-6847, hsa-mir-6812, hsa-mir-3938, hsa-mir-378a, hsa-mir-6727,
hsa-mir-6865, hsa-mir-4651, hsa-mir-151a, hsa-mir-625, hsa-mir-585, hsa-mir-6845, hsa-mir-4657, hsa-mir-491, hsa-mir-3692, hsa-mir-620, hsa-mir-4673, hsa-mir-548s, hsa-mir-7844, hsa-mir-30c-2, hsa-mir-591, hsa-mir-6836, hsa-mir-1226, hsa-mir-3605, hsa-mir-583, hsa-mir-5688, hsa-mir-6854, hsa-mir-638, hsa-mir-3164, hsa-mir-3922, hsa-mir-6513,
hsa-mir-619, hsa-mir-548h-3, hsa-mir-609, hsa-mir-6742, hsa-mir-4709, hsa-mir-1273f, hsa-mir-4257, hsa-mir-340, hsa-mir-1204, hsa-mir-3120, hsa-mir-601, hsa-mir-4667, hsa-mir-4696, hsa-mir-4787, hsa-mir-577, hsa-mir-7150, hsa-mir-3609, hsa-mir-3116-1, hsa-mir-424, hsa-mir-1913, hsa-mir-5194, hsa-mir-6732, hsa-mir-5699, hsa-mir-4668, hsa-mir-548o-2,
hsa-mir-6866, hsa-mir-378e, hsa-mir-3161, hsa-mir-4747, hsa-mir-548as, hsa-mir-652, hsa-mir-489, hsa-mir-876, hsa-mir-3909, hsa-mir-24-1, hsa-mir-5588, hsa-mir-6849, hsa-mir-590, hsa-mir-3163, hsa-mir-4326, hsa-mir-5095, hsa-mir-3179-1, hsa-mir-6859-3, hsa-mir-6739, hsa-mir-6502, hsa-mir-3150a, hsa-mir-2110, hsa-mir-6746, hsa-mir-6770-3, hsa-mir-4729,
hsa-mir-103a-2, hsa-mir-4634, hsa-mir-503, hsa-mir-4449, hsa-mir-671, hsa-mir-26a-1, hsa-mir-502, hsa-mir-542, hsa-mir-3183, hsa-mir-6810, hsa-mir-3615, hsa-mir-6777, hsa-mir-3179-4, hsa-mir-873, hsa-mir-4749, hsa-mir-6793, hsa-mir-362, hsa-mir-125a, hsa-mir-4422, hsa-mir-335, hsa-mir-5687, hsa-mir-3610, hsa-mir-30d, hsa-let-7e, hsa-mir-6079,
hsa-mir-6831, hsa-mir-621, hsa-mir-5706, hsa-mir-887, hsa-mir-4647, hsa-mir-3654, hsa-mir-130a, hsa-mir-4480, hsa-mir-3960, hsa-mir-6858, hsa-mir-578, hsa-mir-4540, hsa-mir-450a-2, hsa-mir-548aa-2, hsa-mir-1273d, hsa-mir-188, hsa-mir-378d-2, hsa-mir-6797, hsa-mir-5581, hsa-mir-449b, hsa-mir-6512, hsa-mir-6745, hsa-mir-326, hsa-mir-4632, hsa-mir-5690,
hsa-mir-595, hsa-mir-1271, hsa-mir-4648, hsa-mir-6748, hsa-mir-3917, hsa-mir-3978, hsa-mir-4439, hsa-mir-4761, hsa-mir-548n, hsa-mir-7974, hsa-mir-6772, hsa-mir-6717, hsa-mir-452, hsa-mir-6848, hsa-mir-3620, hsa-mir-3619, hsa-mir-6766, hsa-mir-7110, hsa-mir-365b, hsa-mir-2861, hsa-mir-3115, hsa-mir-3194, hsa-mir-23b, hsa-mir-548ac, hsa-mir-1273g,
hsa-mir-6808, hsa-mir-548j, hsa-mir-4728, hsa-mir-7152, hsa-mir-6855, hsa-mir-548au, hsa-mir-4724, hsa-mir-548b, hsa-mir-6511a-1, hsa-mir-548a-3, hsa-mir-198, hsa-mir-5090, hsa-mir-4644, hsa-mir-637, hsa-mir-320a, hsa-mir-5006, hsa-mir-30a, hsa-mir-744, hsa-mir-4635, hsa-mir-3658, hsa-mir-4723, hsa-mir-4664, hsa-mir-339, hsa-mir-6853, hsa-mir-941-1,
hsa-mir-6827, hsa-mir-4733, hsa-mir-3193, hsa-mir-3162, hsa-mir-8055, hsa-mir-378g, hsa-mir-4663, hsa-mir-5003, hsa-mir-5096, hsa-mir-3941, hsa-mir-4672, hsa-mir-6084, hsa-mir-603, hsa-mir-6762, hsa-mir-550a-3, hsa-mir-1273a, hsa-let-7g, hsa-mir-4470, hsa-mir-7843, hsa-mir-6852, hsa-mir-600, hsa-mir-5572, hsa-mir-550a-2, hsa-mir-1296, hsa-mir-101-2,
hsa-mir-1302-11, hsa-mir-6769a, hsa-mir-1255a, hsa-mir-3140, hsa-mir-23c, hsa-mir-7161, hsa-mir-4498, hsa-mir-4725, hsa-mir-937, hsa-mir-941-3, hsa-mir-556, hsa-mir-3135a, hsa-mir-1238, hsa-let-7f-1, hsa-mir-3121, hsa-mir-28, hsa-mir-660, hsa-mir-1294, hsa-mir-8073, hsa-mir-548ao, hsa-mir-4658, hsa-mir-6856, hsa-mir-4315-1, hsa-mir-4640, hsa-mir-3181,
hsa-mir-6830, hsa-mir-6729, hsa-mir-1537, hsa-mir-99b, hsa-mir-941-4, hsa-mir-3198-1, hsa-mir-29b-2, hsa-mir-139, hsa-mir-1253, hsa-mir-6779, hsa-mir-6861, hsa-mir-6822, hsa-mir-33b, hsa-mir-103a-1, hsa-mir-7705, hsa-mir-4707, hsa-mir-1273c, hsa-mir-885, hsa-mir-31, hsa-mir-4654, hsa-mir-551a, hsa-mir-5191, hsa-mir-4799, hsa-mir-1908, hsa-mir-6864,
hsa-mir-501, hsa-mir-3611, hsa-mir-6081, hsa-mir-6844, hsa-mir-4666a, hsa-mir-4281, hsa-mir-500b, hsa-mir-27b, hsa-mir-1306, hsa-mir-450a-1, hsa-mir-4758, hsa-mir-6874, hsa-mir-1229, hsa-mir-1182, hsa-mir-941-2, hsa-mir-6824, hsa-mir-33a, hsa-mir-5000, hsa-mir-5089, hsa-mir-1292, hsa-mir-4999, hsa-mir-4479, hsa-mir-624, hsa-mir-6818, hsa-mir-3137,
hsa-mir-664b, hsa-mir-6850, hsa-mir-641, hsa-mir-608, hsa-let-7a-1, hsa-mir-3680-1, hsa-mir-579, hsa-mir-6740, hsa-mir-765, hsa-mir-922, hsa-mir-6735, hsa-mir-7855, hsa-mir-4424, hsa-mir-4476, hsa-mir-1224, hsa-mir-566, hsa-mir-551b, hsa-mir-4519, hsa-let-7d, hsa-mir-555, hsa-mir-4469, hsa-mir-1180, hsa-mir-30b, hsa-mir-558, hsa-mir-193a,
hsa-mir-548d-1, hsa-mir-8085, hsa-mir-1322, hsa-mir-576, hsa-mir-500a, hsa-mir-6770-1, hsa-mir-3616, hsa-mir-4659a, hsa-mir-3926-1, hsa-mir-6846, hsa-mir-4748, hsa-mir-548ar, hsa-mir-6867, hsa-mir-8086, hsa-mir-6832, hsa-mir-939, hsa-mir-6893, hsa-mir-4306, hsa-mir-22, hsa-mir-4671, hsa-mir-6761, hsa-mir-4511, hsa-mir-6728, hsa-mir-6784, hsa-mir-4323,
hsa-mir-5585, hsa-mir-449a, hsa-mir-4744, hsa-mir-153-2, hsa-mir-8064, hsa-mir-3155a, hsa-mir-4700, hsa-mir-4315-2, hsa-mir-6075, hsa-mir-486-1, hsa-mir-548l, hsa-mir-941-5, hsa-mir-107, hsa-mir-3936, hsa-mir-4695, hsa-mir-4755, hsa-mir-3657, hsa-mir-1276, hsa-mir-6807, hsa-mir-3618, hsa-mir-449c, hsa-mir-152
